Gene set: cecum carcinoma
Species: Homo sapiens
Database: Harmonizome dataset DISEASES Text-mining Gene-Disease Association Evidence Scores
Description: A cecum cancer that has_material_basis_in abnormally proliferating cells derives_from epithelial cells. (Human Disease Ontology, DOID_1519)
Set type: disease
Association: gene-disease associations from automated text-mining of biomedical literature
Measurement: association by text-mining

Genes (18):
- RNGTT (RNA guanylyltransferase and 5'-phosphatase)
- MUTYH (mutY DNA glycosylase)
- MSH2 (mutS homolog 2)
- CHGA (chromogranin A)
- KRT7 (keratin 7)
- SCN10A (sodium voltage-gated channel alpha subunit 10)
- CDX2 (caudal type homeobox 2)
- SMUG1 (single-strand-selective monofunctional uracil-DNA glycosylase 1)
- DNMT3B (DNA methyltransferase 3 beta)
- KRAS (KRas proto-oncogene, GTPase)
- CD80 (CD80 molecule)
- CD40LG (CD40 ligand)
- CD40 (CD40 molecule)
- MLH1 (mutL homolog 1)
- B2M (beta-2-microglobulin)
- FGF2 (fibroblast growth factor 2)
- NRAS (NRAS proto-oncogene, GTPase)
- HRAS (HRas proto-oncogene, GTPase)
